primary coenzyme Q10 deficiency 9
Mus musculus, Alliance of Genome Resources disease annotations

A coenzyme Q10 deficiency disease characterized by onset in the first decade of life of cerebellar ataxia associated with cerebellar atrophy that has material basis in mutation homozygous or compound heterozygous in the COQ5 gene on chromosome 12q24.31.

Identifier: DOID:0112138
Synonyms: COQ10D9
Parent terms: is a coenzyme Q10 deficiency disease; is a autosomal recessive disease
Evidence codes: IEA electronic annotation

Associated genes (1):
- Coq5 (coenzyme Q5 methyltransferase): implicated via orthology, IEA based on COQ5 (Hsa)
